Organism: Rattus norvegicus
Source: Gene Ontology annotations
Aspect: molecular function
Evidence codes: IBA biological aspect of ancestor; IEA electronic annotation; ISO sequence orthology; ISS sequence or structural similarity

Genes annotated directly (5):
- Cx3cr1: enables, ISS; ISO
- Itga4 (integrin subunit alpha 4): contributes to, IEA; ISO
- Itgav (integrin subunit alpha V): contributes to, IEA; ISO
- Itgb1 (integrin subunit beta 1): contributes to, ISS; IBA; ISO
- Itgb3 (integrin subunit beta 3): contributes to, IEA; ISO

GO term: C-X3-C chemokine binding
Binding to a C-X3-C chemokine; C-X3-C chemokines have three amino acids between the first two cysteines of the characteristic four-cysteine motif.
Identifier: GO:0019960
Parent terms: is a chemokine binding
